Organism: Xenopus laevis
Source: Alliance of Genome Resources disease annotations
Evidence codes: IEA electronic annotation

Associated genes (12):
- tie1.L (tyrosine kinase with immunoglobulin like and EGF like domains 1 L homeolog): implicated via orthology, IEA based on TIE1 (Hsa)
- piezo1.L (piezo-type mechanosensitive ion channel component 1 L homeolog): implicated via orthology, IEA based on PIEZO1 (Hsa)
- tie1.S (tyrosine kinase with immunoglobulin like and EGF like domains 1 S homeolog): implicated via orthology, IEA based on TIE1 (Hsa)
- thsd1.L (thrombospondin type 1 domain containing 1 L homeolog): implicated via orthology, IEA based on THSD1 (Hsa)
- piezo1.S (piezo-type mechanosensitive ion channel component 1 S homeolog): implicated via orthology, IEA based on PIEZO1 (Hsa)
- calcrl.L (calcitonin receptor like receptor L homeolog): implicated via orthology, IEA based on CALCRL (Hsa)
- celsr1.L (cadherin EGF LAG seven-pass G-type receptor 1 L homeolog): implicated via orthology, IEA based on CELSR1 (Hsa)
- celsr1.S (cadherin EGF LAG seven-pass G-type receptor 1 S homeolog): implicated via orthology, IEA based on CELSR1 (Hsa)
- mdfic.L (MyoD family inhibitor domain containing L homeolog): implicated via orthology, IEA based on MDFIC (Hsa)
- mdfic.S (MyoD family inhibitor domain containing S homeolog): implicated via orthology, IEA based on MDFIC (Hsa)
- erg.L (v-ets avian erythroblastosis virus E26 oncogene homolog L homeolog): implicated via orthology, IEA based on ERG (Hsa)
- erg.S (v-ets avian erythroblastosis virus E26 oncogene homolog S homeolog): implicated via orthology, IEA based on ERG (Hsa)

Further genes annotated to more specific terms (8):
- vegfc.S (vascular endothelial growth factor C S homeolog)
- gjc2.S (gap junction protein gamma 2 S homeolog)
- ephb4.L (EPH receptor B4 L homeolog)
- flt4.S (fms related tyrosine kinase 4 S homeolog)
- gjc2.L (gap junction protein gamma 2 L homeolog)
- vegfc.L (vascular endothelial growth factor C L homeolog)
- flt4.L (fms related tyrosine kinase 4 L homeolog)
- ephb4.S (EPH receptor B4 S homeolog)

Disease: hereditary lymphedema
A lymphedema commonly located in legs, caused_by congenital abnormalities in the lymphatic system.
Identifier: DOID:0050580
Synonyms: congenital familial lymphedema; congenital hereditary lymphedema; congenital hereditary lymphedemas; hereditary lymphedemas; PCL; primary congenital lymphedema
Parent terms: is a lymphedema; is a genetic disease
Child terms with annotated genes: hereditary lymphedema IC (2); hereditary lymphedema ID (2); hereditary lymphedema IA (2); central conducting lymphatic anomaly (2)
